Organism: Macaca mulatta
Source: Gene Ontology annotations
Aspect: biological process
Evidence codes: IBA biological aspect of ancestor; IEA electronic annotation

Genes annotated directly (2):
- ENTPD4 (ectonucleoside triphosphate diphosphohydrolase 4): involved in, IEA; IBA
- ENTPD7 (ectonucleoside triphosphate diphosphohydrolase 7): involved in, IBA; IEA

Further genes annotated to more specific terms (17):
- CAD (carbamoyl-phosphate synthetase 2, aspartate transcarbamylase, and dihydroorotase)
- CTPS1 (CTP synthase 1)
- CTPS2 (CTP synthase 2)
- DECR2 (2,4-dienoyl-CoA reductase 2)
- HP (haptoglobin)
- NME1 (NME/NM23 nucleoside diphosphate kinase 1)
- NME2 (NME/NM23 nucleoside diphosphate kinase 2)
- NME3 (NME/NM23 nucleoside diphosphate kinase 3)
- NME4 (NME/NM23 nucleoside diphosphate kinase 4)
- NME5 (NME/NM23 family member 5)
- NME6 (NME/NM23 nucleoside diphosphate kinase 6)
- NME7 (NME/NM23 family member 7)
- NME9 (NME/NM23 family member 9)
- UCK1 (uridine-cytidine kinase 1)
- UCK2 (uridine-cytidine kinase 2)
- UCKL1 (uridine-cytidine kinase 1 like 1)
- UMPS (uridine monophosphate synthetase)

GO term: CTP metabolic process
The chemical reactions and pathways involving CTP, cytidine triphosphate.
Identifier: GO:0046036
Synonyms: CTP metabolism
Parent terms: is a nucleoside triphosphate metabolic process; is a pyrimidine ribonucleoside triphosphate metabolic process; is a pyrimidine ribonucleotide metabolic process
Child terms with annotated genes: CTP biosynthetic process (17); CTP catabolic process (1)
